# MP:0010093 decreased circulating magnesium level

Organism: Mus musculus
Source: Enrichr library MGI Mammalian Phenotype 2017
Set type: genes associated with a phenotype

Genes (16):
Trpm6 Actr6 Slc12a3 Slc41a3 Dapk2 Tbccd1 Trpm7 Trem1 Stk39 Dusp26 Wnk4 Zmynd8 Serinc3 Cldn16 Prkab1 Crlf3
